Gene set: EGF Signaling in Vulval Development WP2221
Species: Caenorhabditis elegans
Database: WormEnrichr library WikiPathways 2018
Set type: genes taking part in a curated pathway

Genes (12):
egl-17, let-23, let-60, lin-1, lin-3, lin-31, lin-39, lin-45, mek-2, mpk-1, sem-5, sos-1
